Organism: Homo sapiens
Source: Rat Genome Database disease ontology annotations
Evidence codes: IAGP association of genotype and phenotype

Genes annotated directly (1):
- MTHFD1 (methylenetetrahydrofolate dehydrogenase, cyclohydrolase and formyltetrahydrofolate synthetase 1): IAGP from ClinVar; IAGP from OMIM; IAGP from ClinVar PMID:16199547; 4 more

Disease: combined immunodeficiency and megaloblastic anemia with or without hyperhomocysteinemia
A vitamin metabolic disorder characterized by combined immunodeficiency, megaloblastic anemia, and variable additional phenotypes including hyperhomocysteinemia, hemolytic uremic syndrome, macrocytosis, epilepsy, hearing loss, retinopathy, mildly impaired intellectual development, lymphopenia involving all subsets, and low T-cell receptor excision circles that has material basis in compound heterozygous mutation in the MTHFD1 gene on chromosome 14q23.
Identifier: DOID:0070742
Synonyms: CIMAH; methylenetetrahydrofolate dehydrogenase 1 deficiency; MTHFD1 deficiency
Parent terms: is a vitamin metabolic disorder; is a autosomal recessive disease; is a combined immunodeficiency; is a megaloblastic anemia
